# TCF19 (transcription factor 19)

Organism: Homo sapiens
Source: ChIP-Atlas target genes
Method: ChIP-seq peaks within 1 kb of the transcription start site, averaged over public experiments; at most 1,000 genes are listed

Genes ranked by mean peak score (1000):
GAGE8, GAGE2E, GAGE2D, GAGE13, FANK1, GAGE12F, GAGE2C, GAGE2B, GAGE2A, GAGE7, GAGE6, GAGE5, GAGE4, GAGE12I, GAGE12H, GAGE12G, GAGE12E, GAGE12D, GAGE12C, GAGE12B, VCX3A, POTEB, DUX4, USP17L15, IQSEC3,
NBPF1, GAGE1, THOC3, ARHGEF5, ELAVL4, ANO6, PTPRB, PTPRO, RHEX, PCNA, LOC389831, CT45A10, CTAGE8, CTAGE4, FBXO39, YBX3, RHOXF2B, RHOXF2, ATP5F1E, TTC28, ACTR3C, ETNK1, COX8C, TP63, TMPRSS12,
CADM2, LRCH2, SEPTIN7, CHODL, IRAK3, SLC25A31, FRS2, CFAP144, SYT14, SF3B4, PHYHIPL, UBC, SYT10, EIF2S3B, DPY19L2, TMEM200A, SENP1, SAMD3, PFKM, LRCH3, KRT72, HYAL1, SLC7A14, RERG, IFI27L1,
DDX24, SACM1L, PDE1B, TMEM183BP, TRPC3, KMT2D, UNC79, TUSC3, RPL36AL, MGAT2, HIF1A, EPS8, SLC25A24, MAP3K2, LRIG3, TBC1D3L, TBC1D3I, TBC1D3H, TBC1D3G, TBC1D3D, TBC1D3B, ZBBX, NOTCH2NLA, GSPT2, ADAMTS20,
ACAP2, WNT5B, IRGM, E2F7, ANKDD1B, PEX5L, JAM3, AGAP6, KLHL13, TRABD2A, GABRA4, PDE4DIP, KCNE3, FOXD4L4, TEX10, ME3, GOLGA6C, CLDN1, FAM236D, FAM236C, SYT1, ANKRD34C, STK38L, DNAJC3, BTBD3,
TBC1D30, GPR139, RALA, NPFFR2, KRTAP1-1, KBTBD12, WIF1, KRTAP9-2, GNS, CENPVL2, CENPVL1, TDRD7, NAP1L1, MAP10, TMX4, INTS13, FGFR1OP2, EMB, SOX2, SCN11A, ATP5MC3, SLC2A13, KRTAP4-6, CXCL1, CMPK2,
TIFA, PAGE4, LMLN, DRC9, GPHRA, ZNF506, CCDC91, VCX3B, LRRC72, BICD1, PELI2, FRZB, SLC4A8, LAYN, CKAP2L, APPL2, KRTAP2-3, HECW2, C1orf94, PDK4, NOTCH2, ERMP1, CRH, CHRM3, TMEM108,
RTP4, RIC3, RBMS1, CACNG3, TMEM117, LONRF2, CCNI, TNFRSF11B, SLC2A14, PTPN20, KMT5B, COLEC10, ARHGAP36, HTR4, SYBU, SMO, PAPOLB, PALM2AKAP2, MAGI3, CMAS, TRAM1, RYR2, GMDS, RBL2, KIF5A,
CRYGD, ARFGEF3, ZNF530, SNRPB2, RGPD3, MRGPRX3, GRIK1, CCT2, RIPPLY2, DNAJC1, ARHGAP39, TMEM178A, RAB5B, EIF4A2, SNPH, CCDC81, SPO11, RNF10, KRT6B, MATCAP2, ANLN, SEMA6D, GHSR, SH2D7, NRG1,
CYP11A1, GCLM, RIF1, KATNAL1, SLAIN1, POLR2M, MIER1, CLASP2, C1RL, SKA1, SGCZ, QRFPR, FAM217A, CTAGE9, TEX56P, BMAL2, AKIRIN2, PLS3, PA2G4, CHRDL2, CENPVL3, ASTN1, ANKRD18B, SPACA1, RBBP6,
PDE8B, PAK5, MGARP, KRTAP9-6, KRT3, CYP7B1, CD34, RGPD6, PREX2, LOC100132202, XAGE1B, XAGE1A, PGAP4, GRIA4, FNDC3A, CLXN, ST8SIA1, LOC100996750, LANCL3, KRTAP4-7, HECTD2, FSIP2, DYNLT5, PRKAA2, PLCB4,
NELL1, FIGLA, EFEMP1, DMXL2, ANKRD20A1, HOPX, HEXA, CYP2U1, SLC13A3, FNDC3B, SLAIN2, PAIP1, NRK, HEATR3, GOLGA5, DACT2, CMTM1, CABCOCO1, GLRX5, GALNT3, CPM, PEA15, MAPK4, ARHGEF7, MSRB3,
LRRK2, HMGA2, ZNF391, TBK1, STXBP6, RTN1, PF4V1, NELL2, MXD1, DNAAF11, IL7, FERMT1, CPLANE1, COL6A5, UTS2B, IL12RB2, CLCN5, CCDC50, STIMATE-MUSTN1, STIMATE, SLC25A13, RIPK2, PSMD7, MAST2, PIK3CA,
NDUFC1, NAA15, MGAT4D, LGR5, FTHL18P, FAM120B, ASXL2, ART3, SCYL3, PUM2, PRKACB, CEP135, BRINP1, GPRASP3, AHI1, FBXO33, CLTA, USP47, OR10H2, OPA1, LPL, KCNJ2, RNF38, KRTAP9-7, USP46,
UCP1, RAPGEF2, ABCD3, THYN1, RNF6, MAD2L1, GALNT13, ACAD8, RNF24, GALR1, TTC39C, TEKT1, RESF1, RAB37, NUP54, ESRRB, TRIM74, TRIM73, TMEM168, P3H2, MZT1, CDH7, BORA, PIP4K2C, NDUFAF5,
ITPR2, HENMT1, ESF1, DOCK10, CMYA5, CD14, TRPC5, TCEAL2, SRD5A2, SCTR, RTL4, PEX5, PEX2, PDE4B, OR10H1, CARTPT, SIPA1L1, MARCHF4, FIP1L1, AMOTL1, ABI2, ZC3H15, TEX13D, SOHLH2, SLX1B,
SLX1A, PTGFRN, CNTNAP3B, CLEC14A, BOLA2B, BOLA2, ZNF281, TGFBR2, SERBP1, KAAG1, DCDC2, CDC73, RAB27B, POLR2J3, MYRIP, GPR63, ECHDC2, VPS37A, PRMT3, PDSS2, GPCPD1, CNOT7, SLFN13, OR10AC1, LDHAL6A,
GRAMD1B, CTAG1B, CTAG1A, CRACR2A, KRTAP4-12, KLHL23, CHCHD6, SLC30A3, SKP2, SENP5, RHOT1, MTMR3, LPCAT3, LMBRD2, DNAJC5G, DEPDC1B, CCNA2, C5orf58, WDHD1, SPOCK1, SOCS4, PRICKLE2, LOC100287896, LIPT2, HNRNPD,
FERD3L, AMD1, ZNF337, PHC1, OSBPL8, CEP63, ANAPC13, SVEP1, STX18, HUS1B, ZFHX3, PAN3, DZIP1L, DOCK3, DEPDC1, AMFR, TMEM237, RNF169, LRP11, GPRIN3, GMNC, FILIP1L, FDFT1, VPS26B, TSPYL5,
SPARC, SLC13A4, RHNO1, NCAPD3, GLRB, FOXM1, SLC34A2, RRAGD, PPIA, KIF3A, FAM110B, CDKL1, ZC4H2, RTKN2, USP17L20, USP17L18, USP17L11, TRPM3, STRIP2, STK26, SERPINA5, RNF115, POLR3C, PELI1, PDE1C,
ZNF595, UBR7, SND1, RASAL2, PHIP, NUP42, NIBAN2, GON7, ELOVL5, DISC1, CERS3, BLVRA, ZNF618, TTC6, GGA2, EXOSC8, ZNF800, REST, NFKB1, KBTBD3, CCDC146, ZNG1E, ZNG1C, AASDHPPT, WSCD2,
TLR2, SREK1, LPAR1, KIAA1958, FTMT, ESRRG, CTAGE6, CNOT2, HSDL2-AS1, ATP6V1H, ANXA4, AAK1, WAC, PPIL1, PARPBP, PARL, NUP37, IL6ST, CCDC126, C1GALT1, ATL3, ADGRG2, VRK2, MOSPD2, GPSM2,
GOLIM4, FANCB, TUBA1A, TMBIM6, AFG2B, SMIM19, SLC20A2, RASGEF1B, RAB11FIP2, PRR23B, HMGB1, GATM, FRMD5, CRYBG3, CALN1, CACHD1, ZNRF2, TMOD3, PARG, NUDT4B, DACT1, BAG3, RANBP17, PYROXD1, LRRC8B,
GTSF1, GRB2, EVA1A, ERAP1, TUSC1, SLF2, SELENOF, PUS10, PRICKLE1, PEX13, MYO10, MED17, KRTAP4-2, HS2ST1, DAZAP2, ATF1, ZC3H6, USP17L5, USP17L30, USP17L29, USP17L28, USP17L27, USP17L26, USP17L25, USP17L24,
UGCG, TTBK2, SULT1B1, SLC27A2, RCOR3, NR0B1, MECOM, LYSMD3, KDM5A, IQUB, DR1, DDX3X, COX18, CCDC77, PM20D2, MIS18BP1, KAT6A, DAP, BRIX1, ARMC8, ZFYVE16, USP33, SRPRB, SMAGP, SLC20A1,
RPS29, PRSS12, PIGX, PCBP2, NFATC2, LRR1, KRTAP9-9, KIT, IPO8, DOCK2, CEP19, ATP11B, AQP4, ZNF384, ZKSCAN4, ZFR, ZCRB1, USP13, TMEM260, STAMBP, RRM1, PPHLN1, POLR3G, PKIA, NKAPL,
MBLAC2, LSM6, LDHAL6B, GOPC, GMPS, GDA, DDHD1, TM7SF3, SUMO2, SMC4, SMARCE1, PHB2, ITSN2, ITGA5, IFT80, GJD2, DCAF12, CAPN7, KICS2, ALDH18A1, AKAP13, ABCC8, ZNF805, WWP1, UBE2N,
TMEM183A, TCOF1, TACC1, SNAP25, PRSS38, PBRM1, ITGA8, GNL3, CTNNB1, CEP295, ATP5PO, AEBP2, ZNF532, TNPO1, TNKS2, TNKS, TMEM222, SLC25A40, SH3GLB1, RTRAF, PF4, PARVA, MYO1E, MYL12B, MTFR1,
SAXO6, LIN9, GTF2IRD2B, DMTF1, DBF4, CTXND1, ZNF410, URGCP, UGT1A4, UBE2D4, TIMM17A, THAP9, SEC31A, RBAK-RBAKDN, RBAK, GSKIP, GNPNAT1, DZIP3, CYTL1, CRB1, CIP2A, CDK1, ATG2B, SS18L2, SEC22C,
RNLS, PRKAR1B, PLPPR1, KRAS, DNAH8, CYB5A, COLGALT2, CHAMP1, CCDC184, ZFYVE9, VAPA, UBP1, SETD3, PLD1, PDCD2, NSMAF, MRTO4, MRPS35, MRPL21, MARVELD2, IWS1, ILRUN, IGHMBP2, HERC4, GABPB1,
EYA4, EMC1, DERA, CACNA2D1, AGAP9, TTC13, PHOSPHO2, PGM5, KRT6A, FCHO2, FBXO42, DBX2, CPSF6, CFAP210, ABHD12B, ZNF148, UPF3B, TSPAN11, TMEM43, STAT1, SLC37A1, RBL1, PKP4, MACROD2, LMBR1L,
INPP1, HTR1E, HPS3, HADHB, HADHA, FAM234B, ETV5, CLGN, CHCHD4, CCZ1B, CCDC148, AHR, ACVRL1, TJP2, THBS4, TDRD6, TDRD15, TCP11L2, RXYLT1, RSPO4, RCBTB2, POU5F1B, MTX3, MFSD6, KDM6A,
EXOC1L, ELAVL2, DCAF10, CHMP4B, CCL3L3, CCL3L1, CCL3, ZSCAN30, ZNF780A, ZNF639, ZBTB26, WDR43, VGLL3, TJP1, THAP6, SPCS1, SFXN4, RILPL1, PPA2, NIPSNAP3A, MRPS30, MGAT4A, MAPK14, MALT1, MACROH2A1,
KDM4D, IMPACT, HIGD1C, GLT8D1, FIGN, DSCAM, CWC15, CRCP, CHPT1, CFAP206, C9orf40, ZYG11B, ZMYND11, VWA2, UNC5D, U2SURP, SH3GL2, QSOX1, PXT1, OSGIN2, NFYB, NEK9, KIF21A, KCTD20, GALNT1,
FLACC1, FGF16, DYRK3, DPP4, DICER1, BCAP29, SMIM10L1, SLC44A1, PRH1-TAS2R14, OTULIN, OCIAD1, OAF, NUP50, MACROH2A2, HECTD1, GNB4, DYM, DISP1, CDRT15, ADGRG6, ABCC6, WDR12, UGT1A5, TOMM22, TLE7,
TEX2, SLC38A2, RGS6, RBP4, RBM26, MTMR7, MRFAP1L1, MAT2B, IFI27L2, HLA-B, FBXO5, FAR2, DDX1, CARF, BTBD7, ATAD5, AGK, USP15, SRGAP1, SCD, RAB3IP, PSMD3, NNT, NEK5, MPHOSPH10,
MCEE, MAP3K1, GATAD2A, FARSB, CCNY, CALM2, C3orf70, BTG4, ADD3, ABL1, ZEB1, VANGL1, TUT4, SHLD2, RABL2B, RAB21, PLEKHA8, PLAAT5, NMD3, MTMR2, MED4, LTF, LIN28A, KRTAP2-4, GLUD1,
DENND11, CTSC, CCNG2, CASD1, BRAF, BORCS5, B3GNT5, ATP1A1, ARID4A, SRP72, SNRPB, RUFY2, RNF216, PSMF1, OAS3, NBPF12, KIF3B, INPP5F, FANCD2, DYNC2I1, CCDC160, C2CD5, APOLD1, ALDH1A3, ADPRH,
ZDBF2, WTAP, VPS54, UBQLN1, TTI1, SOD2, RRS1, RPRD1B, MRPL16, KIFBP, GGPS1, FDX1, FBXO11, CTNNA1, CRLS1, CDV3, CDS2, CDK17, CDC42BPA, ATXN2, ARID4B, ARFGEF1, ZFP91, YEATS2, UCHL5,
TRMT1L, TPX2, SWT1, STRN3, ST7, SPA17, SLC8A3, SLC35H1, SKIDA1, SIAE, SEC22A, RO60, RNF168, RIIAD1, RCAN1, PTGER2, PRKAB1, POLD3, PDXDC1, OTUB2, NUP133, NPC2, MLLT10, MANBAL, LRP6
